GO term: cyclin-dependent protein kinase regulator activity
Species: Homo sapiens
Database: Gene Ontology annotations
Description: Modulation of the activity of the enzyme cyclin-dependent protein kinase activating kinase.
Identifier: GO:0019914
Parent terms: is a protein kinase regulator activity
Child terms with annotated genes: cyclin-dependent protein serine/threonine kinase regulator activity (53)
Aspect: molecular function
Evidence codes: EXP inferred from experiment

Genes annotated directly (1):
- CDKN1B (cyclin dependent kinase inhibitor 1B): enables, EXP PMID:8684460

Further genes annotated to more specific terms (52):
MNAT1, CCNJL, CCNYL1B, CCNA2, CCNL1, CDKN1A, ANKRD42, CCNA1, CCNI, CCNG2, CCNC, CCNB1, INCA1, CKS2, CDK5R2, CCNY, CCNE2, CDKN2D, CCNYL2, CCNYL1, CDKN2C, CCNH, CDKN2B, CCNT2, SAP30BP,
HEXIM1, CCNG1, CCNYL3, CCND1, CCNI2, CDKN1C, HEXIM2, CDKN2A, CCNB2, CDK4, CCND3, CCND2, CCNF, CNPPD1, CCNJ, CCNO, CCNE1, CCNL2, KAT2B, CCNT1, CCNP, CDK5R1, CKS1B, CCNQ, CASP3,
CCNK, CCNB3
